Organism: Homo sapiens
Source: DisGeNET, all sources
Class: Finding

Score 0.1 to 0.3 (9):
- APC (APC regulator of Wnt signaling pathway)
- CASP8 (caspase 8)
- CTNNB1 (catenin beta 1)
- IGF2R (insulin like growth factor 2 receptor)
- MET (MET proto-oncogene, receptor tyrosine kinase)
- PDGFRL (platelet derived growth factor receptor like)
- PIK3CA (phosphatidylinositol-4,5-bisphosphate 3-kinase catalytic subunit alpha)
- TP53 (tumor protein p53)
- AXIN1 (axin 1)

Disease: Subacute progressive viral hepatitis
UMLS: C1861901
